Calomys callosus: curated Gene Ontology annotations
Source: UniProt-GOA
Evidence codes: ISS sequence or structural similarity

mitochondrial inner membrane (cellular component, GO:0005743)
- MT-ND3 (NADH-ubiquinone oxidoreductase chain 3): located in, ISS

mitochondrial electron transport, NADH to ubiquinone (biological process, GO:0006120)
- MT-ND3: involved in, ISS

NADH dehydrogenase (ubiquinone) activity (molecular function, GO:0008137)
- MT-ND3: enables, ISS
